KCL-22
Homo sapiens, Enrichr library DepMap CRISPR GeneDependency CellLines 2023

Set type: genes whose CRISPR knockout reduces the fitness of a cancer cell line
Resource: https://depmap.org/

Genes (568):
FANCI, AP1M1, ASH1L, TIMM8A, EFR3A, CTC1, MRPL15, EARS2, KRTAP5-1, MTA2, CBFB, ALAD, SDHA, LSM12, RPL41, XRCC2, MRPS9, PARS2, ACD, TEN1, RNF31, TADA2A, PBX2, MRPS17, MED23,
KAT6A, MED25, CENPO, CMIP, EMC6, DOT1L, LIG1, FBXL6, SLC4A7, BLM, METTL23, DRAP1, NDUFB4, COG2, YME1L1, CNN2, COX11, RBM15, DHX29, CDK6, HSD17B10, CD2BP2, IER3IP1, LUC7L2, CDK10,
METTL17, HAPLN2, CHKA, ZNF511, GLMN, KRABD5, DPH6, PFAS, SNRPA, MYBL2, UBE2S, UTP14A, RCC1L, CNOT9, FOXO3B, SVBP, GOLGA6D, HNRNPA1, ACACA, SLC19A1, GART, NIPBL, HIF1AN, SLC25A5, CITED2,
PPA2, UFC1, PRKAR1A, GAB2, DUXA, LAGE3, RBSN, TADA2B, COX6C, COX5B, COA7, ELOF1, SUPT20H, MTF1, TRMT61A, PPCDC, HSD17B12, WDR44, COX6B1, SLC5A3, HEMK2, VPS52, COX4I1, GFM2, TUFM,
POT1, PRPF39, POLG, AGAP9, MARCHF6, DIAPH1, MRPL9, MRPS25, IREB2, MRPS31, CAND1, ZRANB2, SPTLC2, PI4KB, TFAP4, MRPL47, HAPSTR1, LEO1, ATMIN, MRPS15, RPP25L, PEX13, UFL1, TSC2, NOA1,
MMGT1, MEF2C, SLC25A26, AIP, YEATS2, GNG5, CXCL1, PET117, SSBP1, HCCS, LDB1, BRPF1, PEDS1, EPC1, NCDN, EEFSEC, PPCS, SMCHD1, POLR1G, PRORP, BAP1, EED, PTCD1, SYNCRIP, UBE2J2,
TEFM, RPUSD4, GET1, TOX4, KDM8, RNASEH2A, CRAMP1, ABHD11, USE1, PDCD10, THAP5, FAM50A, PEX10, NSUN4, RABIF, CUL2, TPRKB, ABL1, SEPHS2, CARM1, NOSIP, COX10, SPTSSA, ZC3H4, MRPL14,
VPS16, TMX2, MPV17L2, ARF6, PEX5, FPGS, LARS2, DICER1, AP1S1, DNAJA1, RRAGC, MRPL24, MRPL51, SLC3A2, KMT2A, MCMBP, PIK3R4, ERAL1, VPS45, MYB, RCOR1, ZNF730, SOS1, CERS2, MED13L,
HNRNPA2B1, EMC4, TSC1, DNAJB6, WASHC3, CIMAP3, HNRNPD, ATIC, POLE3, ZNF143, KIF14, COG7, GATA2, FLII, SCYL1, IDH3A, AMY2A, PIAS1, SCAF4, PEX2, IMPDH2, RFK, SLF2, STX4, COA3,
MRPL16, CENPP, KRT33A, ANKRD52, PTTG1, UBA5, ORC3, ATXN10, RBM12, WDR4, SHOC2, MRPL48, TMEM167A, MZT2A, EFNA3, TRUB2, MPRIP, MRPL12, SREBF1, MTERF3, CCDC22, CTDSPL2, SDHB, ERCC4, REXO2,
TADA1, TRNAU1AP, COXFA4, YIPF3, HMGN1, GEN1, PDK2, MIMS1, NSMCE1, SMARCD1, MRPL50, GATC, MRPL17, KAT2A, SETD2, CTDNEP1, MRPL22, PARN, MED16, NMNAT1, MRPS7, GOLGA6L6, MLX, COX14, PTMS,
GFM1, MRM2, GON4L, TWNK, VPS54, ARHGEF5, ZFP36L2, ZNF622, COG6, RAB6A, RPUSD3, E2F3, ATP1B3, KDM5C, ZNF322, TRIP12, CDIN1, ARHGAP11A, QRSL1, UQCRQ, AP2B1, DPY30, BLTP2, ARL10, BCS1L,
CAD, ICE2, PPP3R1, CARS2, HUS1, CHTF8, CNOT11, MTRFR, MIOS, CADM4, ALAS1, NAMPT, ZMYND8, MRPS33, SLC25A1, PDZK1, VPS53, DHX30, KGD4, WDR59, MATR3, MED19, TAFAZZIN, MRPL11, CD276,
CMTR2, MBTPS2, TBCK, TRMT6, RPRD2, SH3BP5L, BTAF1, STN1, PPP1R21, MRPL13, MRPL40, ABHD17A, GADD45GIP1, TADA3, H3C11, EXOC2, FLI1, INTS14, ADAT2, RAB10, TSPYL5, DET1, CCDC12, MBTD1, MRPL42,
MRPS18B, C9orf78, HARS2, UQCR10, CXXC1, LIG3, MRPS6, CLPB, GATB, ITPK1, RABL2A, UFM1, BCR, EIPR1, TIMM17A, IPPK, NXT1, GMNN, RPL22L1, TECR, FASN, COIL, ATXN7L3, WARS2, MED24,
USP17L13, HEATR3, ELAVL1, LAMTOR1, BMI1, HEATR5B, AAR2, C1QBP, ATP5PF, CCDC9, MTFMT, CCNC, AVPR1A, EAF1, MIX23, DDI2, FARS2, DARS2, SCO1, CCNT1, RMND1, TTC14, COX19, RARS2, RAB7A,
TRMT10C, FASTKD5, EP300, EZH2, MED10, EPOP, OR10A4, PAXIP1, CHTF18, PARL, RGPD4, ATP5MG, PSMF1, DCTN1, REV1, TDP2, PNISR, RANBP1, RRAGA, UMPS, YIPF5, PEX6, S100A14, MAP1LC3B, CWC25,
MEAF6, MEN1, USP18, VEZT, DHX35, CAB39, TAF6L, PNKP, HSP90AB1, DDX1, PEX1, AURKAIP1, DCPS, RAB5C, MRPL28, LCMT1, MRPS2, DEFB129, PRAMEF18, RER1, CYP4F11, MRPL2, RTRAF, KDSR, FH,
COQ2, ADSS2, GJA3, COA5, OR10H1, MRPS27, PCYT2, YPEL1, TAF5L, STXBP3, DIDO1, RSRC2, KRTAP10-1, MRPL19, H2AC25, SUZ12, MTG1, OPA3, MRPS18C, DOLK, H3-4, UROS, ZNF284, MRE11, STAT5B,
ZNHIT1, EMC1, RMI2, CYB5B, SCO2, RHOF, MRPL23, TGFBRAP1, RNASEH2C, DROSHA, STK40, REV3L, CXCL2, RUNX1, USP32, MRPS35, IBA57, ENO1, PSMG1, FBXO7, RNF40, RBM33, MICOS13, AGFG1, AASDHPPT,
AARS2, CYC1, MIPEP, CPOX, MTIF2, COASY, RBM10, PPP6C, NDE1, COG5, MED7, UNC45A, NSRP1, CCDC142, PICALM, AP1G1, UVRAG, DDX28, DHODH, UQCRB, STK11, CDS2, NDUFA8, COQ5, HDAC1,
PTAR1, RHOA, NGRN, SREK1IP1, MRPL46, ZC3H13, SLC30A9, LMO2, CCND3, H2AC8, RAB11A, POM121, BET1, MICOS10, CCDC137, STEAP3, DSCC1, POLG2, PDCL, MTHFD1, HMBS, SLC25A38, BRAP, ADAT3, PIK3CA,
AGPS, ELOVL1, CEP152, KPNA2, ZEB2, METTL1, EHMT2, AIFM1, SPATA31A7, COG4, GET4, CEP55, MRPL20, DLST, KRTAP9-6, SH3GL1, EIF5AL1, UNC50
